GO term: mitochondrion
Species: Caenorhabditis elegans
Database: Gene Ontology annotations
Description: A semiautonomous, self replicating organelle that occurs in varying numbers, shapes, and sizes in the cytoplasm of virtually all eukaryotic cells. It is notably the site of tissue respiration.
Identifier: GO:0005739
Synonyms: mitochondria
Parent terms: is a intracellular membrane-bounded organelle; part of cytoplasm
Child terms with annotated genes: mitochondrial envelope (290); mitochondrial matrix (171); mitochondrial protein-containing complex (125)
Aspect: cellular component
Evidence codes: EXP inferred from experiment; HDA high-throughput direct assay; IBA biological aspect of ancestor; IC inferred by curator; IDA direct assay; IEA electronic annotation; ISS sequence or structural similarity

Genes annotated directly (139):
- pink-1 (Serine/threonine-protein kinase pink-1, mitochondrial): is active in, IBA | located in, IDA PMID:19251702; IEA
- mce-1 (Methylmalonyl-CoA epimerase, mitochondrial): located in, HDA (part of body wall muscle cell) PMID:21611156
- F40A3.3 (Phosphatidylethanolamine-binding protein;Phosphatidylethanolamine-binding protein homolog F40A3.3): located in, HDA PMID:20188671
- tofu-2 (Schlafen-like protein 2): located in, EXP PMID:37758951; IEA
- T15B12.1 (Calponin-homology (CH) domain-containing protein): located in, HDA (part of body wall muscle cell) PMID:21611156
- fis-2 (FIS1-related protein fis-2): located in, IDA PMID:18722182; IEA
- hsp-6 (Heat shock protein hsp-6): is active in, IDA PMID:17189267; IBA | located in, IEA
- atp-1 (ATP synthase subunit alpha, mitochondrial): located in, HDA PMID:20188671; IDA PMID:30146159; IEA
- crls-1 (Cardiolipin synthase (CMP-forming)): is active in, IBA | located in, ISS PMID:22174409
- acs-2 (Medium-chain acyl-CoA ligase ACSF2, mitochondrial): located in, IDA PMID:15719061
- etfa-1 (putative electron transfer flavoprotein subunit alpha, mitochondrial): is active in, IBA | located in, HDA PMID:20188671
- glna-1 (glutaminase): is active in, IBA | located in, ISS PMID:25961505
- sucl-1 (Succinate--CoA ligase): is active in, IBA | located in, HDA PMID:20188671; IEA
- nuo-1 (NADH dehydrogenase): located in, IDA PMID:16443191; IEA
- gro-1 (C2H2-type domain-containing protein): is active in, IBA | located in, IDA PMID:11560893
- mtx-2 (Metaxin-2 homolog): located in, HDA (part of body wall muscle cell) PMID:21611156; IEA
- vms-1 (tRNA endonuclease vms-1): located in, EXP PMID:21070972; IEA
- slfl-3 (Schlafen-like protein 3): located in, IDA PMID:37758951
- F21C10.10 (3-hydroxyacyl-CoA dehydrogenase NAD binding domain-containing protein): located in, HDA (part of body wall muscle cell) PMID:21611156
- misc-1 (Mitochondrial 2-oxoglutarate/malate carrier protein): located in, IDA PMID:21448454; IEA
- fum-1 (putative fumarate hydratase, mitochondrial): is active in, IBA | located in, HDA PMID:20188671
- pdha-1 (Pyruvate dehydrogenase E1 component subunit alpha;putative pyruvate dehydrogenase E1 component subunit alpha, mitochondrial): located in, HDA PMID:20188671
- aco-2 (putative aconitate hydratase, mitochondrial): is active in, IBA | located in, HDA PMID:20188671; IEA
- sod-3 (Superoxide dismutase): is active in, IBA | located in, IDA PMID:17894411; IEA
- dnj-10 (DnaJ homolog dnj-10): is active in, IBA | located in, ISS PMID:9851916
- mrpl-55 (39S ribosomal protein L55, mitochondrial): located in, HDA (part of body wall muscle cell) PMID:21611156
- atad-3 (ATPase family AAA domain-containing protein 3): is active in, IBA | located in, IDA PMID:19888333
- mml-1 (BHLH domain-containing protein;Protein WBSCR14 homolog): located in, IDA PMID:27001890; IEA
- oxa-1 (Membrane insertase YidC/Oxa/ALB C-terminal domain-containing protein): located in, IDA (part of body wall muscle cell; part of pharyngeal muscle cell) PMID:24472117
- nuo-2 (NADH dehydrogenase): located in, IDA PMID:16443191; IDA PMID:22700657; IDA PMID:23438705; IEA
- ndua-12 (putative NADH dehydrogenase): located in, HDA PMID:20188671
- trxr-2 (putative glutathione reductase 2): is active in, IBA | located in, IDA PMID:22220943; IEA
- ant-1.1 (ADP/ATP translocase): located in, IDA PMID:18498090; IEA
- T05G5.5 (Dephospho-CoA kinase): located in, HDA (part of body wall muscle cell) PMID:21611156
- F58F12.1 (ATP synthase subunit delta, mitochondrial): located in, HDA PMID:20188671; IEA
- pgs-1 (CDP-diacylglycerol--glycerol-3-phosphate 3-phosphatidyltransferase): is active in, IBA | located in, IEA; ISS PMID:22174409
- sir-2.3 (NAD-dependent protein deacylase sir-2.3): located in, IDA PMID:23438705; IEA
- gstk-2 (Glutathione s-transferase kappa 2): is active in, IBA | located in, IDA PMID:19663909; IEA
- C34C12.8 (GrpE protein homolog, mitochondrial): located in, HDA PMID:20188671
- cope-1 (Coatomer subunit epsilon): located in, HDA (part of body wall muscle cell) PMID:21611156
- phb-2 (Mitochondrial prohibitin complex protein 2): is active in, IBA | located in, HDA PMID:20188671; IEA; ISS PMID:20089839
- drp-1 (Dynamin-1-like protein drp-1): is active in, IBA | located in, IDA PMID:10619028; EXP PMID:21949250; IEA
- ZK1236.1 (Translation factor GUF1 homolog, mitochondrial): is active in, IBA | located in, IDA PMID:24837196
- har-1 (Hemiasterlin resistant protein 1): is active in, IBA | located in, HDA PMID:20188671; ISS PMID:20089839
- pck-2 (Phosphoenolpyruvate carboxykinase): located in, ISS PMID:26631730
- nnt-1 (NAD(P) transhydrogenase, mitochondrial): located in, IDA PMID:21264209
- cts-1 (putative citrate synthase, mitochondrial): located in, HDA PMID:20188671
- frh-1 (Frataxin, mitochondrial): is active in, IBA | located in, IDA PMID:16293572; IEA; ISS; ISS PMID:15771615
- egl-1 (Programmed cell death activator egl-1): located in, IDA PMID:10846174
- eat-3 (Dynamin-like GTPase OPA1, mitochondrial): located in, IDA PMID:21248201
- glna-2 (Putative glutaminase 2;glutaminase): is active in, IBA | located in, ISS
- bcat-1 (Branched-chain-amino-acid aminotransferase, cytosolic): is active in, IBA | located in, HDA PMID:20188671; HDA (part of body wall muscle cell) PMID:21611156
- F53F10.1 (Coiled-coil domain-containing protein 102A): located in, HDA (part of body wall muscle cell) PMID:21611156
- mai-2 (ATPase inhibitor mai-2, mitochondrial): is active in, IBA | located in, IC PMID:16897438; IDA PMID:16897438; HDA PMID:20188671; IEA
- R119.3 (DeHydrogenases, Short chain): located in, HDA (part of body wall muscle cell) PMID:21611156
- hadb-1 (putative 3-ketoacyl-CoA thiolase): located in, HDA PMID:20188671; ISS; IEA
- T10B11.6 (Transmembrane protein 53): located in, HDA (part of body wall muscle cell) PMID:21611156
- ant-1.4 (ADP/ATP translocase): located in, IDA PMID:18498090; IEA
- mdh-2 (Malate dehydrogenase, mitochondrial): is active in, IBA | located in, HDA PMID:20188671; HDA (part of body wall muscle cell) PMID:21611156; ISS PMID:12875742
- ncx-9 (Mitochondrial sodium/calcium exchanger protein): located in, IDA PMID:28196860
- asb-1 (ATP synthase F(0) complex subunit B1, mitochondrial): located in, IDA PMID:15563610; EXP PMID:17223323; IEA
- tag-321 (Transmembrane protein 65): is active in, IBA | located in, HDA (part of body wall muscle cell) PMID:21611156
- Y43E12A.2 (3CxxC-type domain-containing protein): located in, HDA (part of body wall muscle cell) PMID:21611156
- kdp-1 (KASH (Klarsicht/ANC-1/Syne Homology) Domain Protein): located in, HDA (part of body wall muscle cell) PMID:21611156
- gta-1 (putative 4-aminobutyrate aminotransferase, mitochondrial): is active in, IBA | located in, HDA PMID:20188671; HDA (part of body wall muscle cell) PMID:21611156
- asg-2 (putative ATP synthase subunit g 2, mitochondrial): is active in, IBA | located in, IDA PMID:15563610
- acl-6 (Phospholipid/glycerol acyltransferase domain-containing protein;putative glycerol-3-phosphate acyltransferase, mitochondrial): is active in, IBA | located in, IDA PMID:23572076
- agxt-1 (Alanine--glyoxylate aminotransferase): located in, IDA PMID:27179589
- spd-3 (Spindle defective protein 3): located in, IDA PMID:17947426; IDA PMID:23671424; IEA
- F54C8.7 (AH domain-containing protein): located in, HDA (part of body wall muscle cell) PMID:21611156
- mxl-2 (Max-like protein homolog 2): located in, EXP PMID:27001890; IEA
- vdac-1 (putative voltage-dependent anion-selective channel): is active in, IDA (part of AWC) PMID:26223767
- ced-3 (Cell death protein 3 subunit p17): located in, IDA PMID:26074078; IEA
- ant-1.2 (ADP/ATP translocase): located in, IDA PMID:18498090; IEA
- dnj-21 (Mitochondrial import inner membrane translocase subunit TIM14): located in, HDA PMID:20188671
- mrps-24 (Small ribosomal subunit protein uS3m): located in, IEA; ISS
- rad-8 (Reticulon-4-interacting protein 1, mitochondrial): is active in, IBA | located in, IDA PMID:21895890; IEA
- mev-1 (Succinate dehydrogenase cytochrome b560 subunit, mitochondrial): located in, HDA PMID:20188671
- sir-2.2 (NAD-dependent protein deacylase sir-2.2): located in, IDA PMID:22901814; IDA PMID:23438705; IEA
- sdhb-1 (Succinate dehydrogenase): located in, IDA PMID:19233206; HDA PMID:20188671; IEA
- alh-8 (putative methylmalonate-semialdehyde/malonate-semialdehyde dehydrogenase): is active in, IBA | located in, HDA PMID:20188671; HDA (part of body wall muscle cell) PMID:21611156; ISS; IEA
- mrps-25 (Small ribosomal subunit protein mS25): located in, IEA; ISS
- B0035.15 (uncharacterized protein): is active in, IBA | located in, HDA (part of body wall muscle cell) PMID:21611156
- elac-2 (Zinc phosphodiesterase ELAC protein 2 homolog;ribonuclease Z): is active in, IBA | located in, EXP PMID:35451962; IEA
- pyc-1 (Pyruvate carboxylase 1;Pyruvate carboxylase subunit B): is active in, IBA | located in, HDA PMID:20188671
- hsp-60 (Chaperonin homolog Hsp-60, mitochondrial;Heat shock protein 60): is active in, IDA PMID:17189267
- fahd-1 (Oxaloacetate tautomerase fahd-1, mitochondrial): is active in, IDA PMID:26266933; IBA | located in, IEA
- ced-4 (Cell death protein 4): located in, IDA PMID:10688797; EXP PMID:10846174; EXP PMID:9027313; IEA
- wah-1 (Pyr_redox_2 domain-containing protein): is active in, IBA | located in, IDA PMID:12446902; IEA
- spg-7 (AFG3-like protein spg-7): located in, ISS PMID:15280428
- let-721 (Electron transfer flavoprotein-ubiquinone oxidoreductase, mitochondrial): located in, IDA PMID:19774399; IEA
- sod-1 (Superoxide dismutase): located in, IDA PMID:19056880
- ech-6 (putative enoyl-CoA hydratase, mitochondrial): is active in, IBA | located in, HDA PMID:20188671
- icd-1 (Transcription factor BTF3 homolog): located in, IDA PMID:12944970; IEA
- pdhb-1 (Pyruvate dehydrogenase E1 component subunit beta, mitochondrial): located in, HDA PMID:20188671
- alh-13 (Glutamate 5-kinase): is active in, IBA | located in, HDA PMID:20188671
- cps-6 (Endonuclease G, mitochondrial): located in, IDA PMID:11452313; IEA
- ced-9 (Apoptosis regulator ced-9): located in, IDA PMID:10688797; EXP PMID:10846174; IDA PMID:12672828
- nduf-6 (putative NADH dehydrogenase): located in, HDA PMID:20188671
- kat-1 (Acetyl-CoA acetyltransferase homolog, mitochondrial): is active in, IBA | located in, IDA PMID:16462744; IEA
- clk-1 (NADPH-dependent 3-demethoxyubiquinone 3-hydroxylase, mitochondrial): located in, IDA PMID:10202142; IDA PMID:17189267; IDA PMID:25961505; IEA
- Y53G8AR.8 (ATP synthase subunit s-like protein): located in, HDA (part of body wall muscle cell) PMID:21611156
- hars-1 (Histidine--tRNA ligase): is active in, IBA | located in, ISS PMID:21464306
- atp-2 (ATP synthase subunit beta, mitochondrial): located in, IDA PMID:15563610; IDA PMID:16443191; IDA PMID:17189267; HDA PMID:20188671; 1 more
- icl-1 (Malate synthase): is active in, IBA | located in, HDA PMID:20188671
- cox-6A (Cytochrome c oxidase subunit 6A, mitochondrial): located in, HDA PMID:20188671
- skn-1 (BZIP domain-containing protein;Protein skinhead-1): located in, IDA PMID:23040073; IEA
- trx-2 (Thioredoxin;putative thioredoxin-2): is active in, IBA | located in, IDA PMID:22220943
- tin-9.2 (Mitochondrial import inner membrane translocase subunit Tim10B): located in, IDA PMID:15485840
- sdha-1 (Succinate dehydrogenase): is active in, IBA | located in, HDA PMID:20188671
- tomm-70 (Mitochondrial import receptor subunit tomm-70): located in, IDA PMID:23727266
- mrps-23 (Small ribosomal subunit protein mS23): is active in, IBA | located in, IEA; ISS
- suca-1 (Succinate--CoA ligase): is active in, IBA | located in, HDA PMID:20188671; IEA
- tfg-1 (Protein tfg-1): located in, IDA PMID:18635357; IEA
- emre-1 (Essential MCU regulator, mitochondrial): located in, HDA (part of body wall muscle cell) PMID:21611156
- ric-7 (CRAL-TRIO domain-containing protein;DUF1336 domain-containing protein;uncharacterized protein): located in, IDA PMID:24631238
- idha-1 (putative isocitrate dehydrogenase): is active in, IBA | located in, HDA PMID:20188671; IEA
- gas-1 (putative NADH dehydrogenase): is active in, IDA PMID:11278828
- ucr-1 (Cytochrome b-c1 complex subunit 1, mitochondrial;Peptidase M16 C-terminal domain-containing protein): located in, HDA PMID:20188671
- C05C10.3 (putative succinyl-CoA:3-ketoacid coenzyme A transferase, mitochondrial): is active in, IBA | located in, HDA PMID:20188671; IEA
- pcca-1 (Propionyl-CoA carboxylase alpha chain, mitochondrial): is active in, IBA | located in, HDA PMID:20188671
- mmcm-1 (putative methylmalonyl-CoA mutase, mitochondrial): is active in, IDA PMID:16843692; IBA | located in, HDA PMID:20188671
- stl-1 (Stomatin-like protein stl-1): is active in, IBA | located in, IDA PMID:24385935; IEA
- nuaf-3 (NADH dehydrogenase): located in, HDA (part of body wall muscle cell) PMID:21611156; IEA
- T09A5.5 (uncharacterized protein): located in, HDA (part of body wall muscle cell) PMID:21611156
- cyn-1 (Peptidyl-prolyl cis-trans isomerase 1): located in, HDA PMID:20188671
- ucr-11 (Cytochrome b-c1 complex subunit 10): located in, HDA (part of body wall muscle cell) PMID:21611156
- mel-32 (Serine hydroxymethyltransferase): is active in, IBA | located in, HDA PMID:20188671
- pqn-24 (Prion-like-(Q/N-rich)-domain-bearing protein): located in, HDA (part of body wall muscle cell) PMID:21611156
- psd-1 (Phosphatidylserine decarboxylase beta chain): is active in, IBA | located in, IEA; ISS
- ndub-2 (putative NADH dehydrogenase): located in, HDA PMID:20188671
- ndus-8 (putative NADH dehydrogenase): located in, IDA PMID:16443191; IEA
- cchl-1 (putative holocytochrome-c-type synthase): is active in, IBA | located in, HDA PMID:20188671; IEA
- sod-2 (Superoxide dismutase): is active in, IBA | located in, HDA PMID:20188671
- abtm-1 (ABC transmembrane type-1 domain-containing protein;Iron-sulfur clusters transporter ABCB7, mitochondrial): located in, IDA PMID:21464130
- acdh-10 (putative medium-chain specific acyl-CoA dehydrogenase 10, mitochondrial): is active in, IBA | located in, HDA PMID:20188671; IEA
- F20D6.11 (Rieske domain-containing protein): located in, ISS PMID:15764604
- ctc-1: located in, IDA PMID:16443191
- ogdh-1 (2-oxoglutarate dehydrogenase, mitochondrial;oxoglutarate dehydrogenase (succinyl-transferring)): is active in, IBA | located in, HDA PMID:20188671

Genes annotated directly: is active in, IBA (262):
abhd-11.1 abhd-11.2 acaa-2 acdh-1 acdh-2 acdh-3 acdh-4 acdh-9 acds-10 acer-1 acl-11 alh-3 alh-7 apn-1 ard-1 asg-1 atp-3 B0272.3 C02G6.2 C03B8.3 C09E9.1 C16C10.1 C16C8.18 C23G10.2 C24A3.4
C24D10.6 C26E6.12 C29E4.12 C30F12.2 C35B8.3 C35D10.5 C45B2.6 C47B2.9 C50F4.12 C52D10.3 C55B6.1 cisd-3.1 cisd-3.2 coa-5 coa-6 coq-3 coq-4 coq-6 cox-10 cox-7C cpt-1 cpt-2 cpt-3 cpt-4 cpt-5
cpt-6 ctc-3 ctl-1 ctl-2 ctl-3 cyc-1 dars-2 dbt-1 decr-1.1 decr-1.2 decr-1.3 dhfr-1 dhgd-1 djr-1.1 djr-1.2 dlat-1 dlat-2 dld-1 dnj-15 dnj-18 dtmk-1 ears-2 ech-5 ech-7 etfr-1
ethe-1 exc-14 F10G8.9 F13E6.2 F17E5.2 F25B5.5 F25B5.6 F30F8.9 F33H2.6 F37C4.5 F44E2.3 F44E7.4 F46B6.4 F46B6.5 F46B6.6 F53A3.7 F54A3.5 F54C8.1 F56C11.3 F57B9.1 F57F4.1 F58A6.1 fars-2 fecl-1 gbh-2
glna-3 glo-1 glrx-21 glrx-22 got-2.1 got-2.2 gst-42 gst-43 gstk-1 H32C10.1 H43I07.1 hacd-1 hpo-12 hpo-19 hpo-31 htip-2 iars-2 idh-1 idh-2 ipla-7 K02D10.1 K03B4.1 K11H12.1 K11H3.3 K12D12.5
kars-1 kynu-1 lact-9 lars-2 ldh-1 let-754 letm-1 lipt-1 lpd-5 M01E5.2 M04B2.4 M05D6.5 mals-1 mccc-1 mccc-2 men-1 metl-9 mma-1 mmad-1 mpst-1 mpst-2 mpst-3 mpst-4 mpst-5 mpst-6
mpst-7 mrpl-39 mrpl-58 mtcu-1 mtcu-2 mtg-1 mtp-18 nadk-1 nars-2 ndab-2 ndk-1 ndx-3 nfs-1 nfu-1 nkat-1 nkat-3 nuaf-5 oatr-1 pars-2 pccb-1 pde-12 pdhk-2 pdp-1 pdpr-1 pgam-5
pges-2 phb-1 pnpt-1 pod-2 prdh-1 prdx-3 prmt-4 prmt-6 prx-10 ptps-1 pyp-1 R04F11.2 R07B7.10 R11F4.1 R144.13 R144.3 rars-2 rfk-1 rgs-5 rmd-1 rmd-2 rmd-3 rmd-6 rnh-1.0 rnh-1.1
rnh-1.2 rnh-1.3 sars-2 sdha-2 sft-1 slc-25A29 slc-25A32 slc-25A42 slc-25A51 sqrd-1 sup-35 T02G5.7 T05H4.4 T07D3.9 T07E3.3 T09F3.2 T09F3.4 T09F3.5 T10F2.2 T20D3.6 T22B7.7 T25B9.1 T28F3.5 taco-1 tir-1
toe-1 trxr-1 tufm-2 twnk-1 tyms-1 W02D3.12 W03F9.4 W09D10.4 Y106G6E.4 Y116A8C.30 Y18D10A.3 Y25C1A.13 Y32H12A.7 Y37B11A.3 Y37E3.17 Y38F2AR.3 Y39B6A.3 Y39B6A.34 Y44A6D.5 Y48C3A.18 Y48G8AL.15 Y50D4C.6 Y50E8A.6 Y53G8B.1 Y54G11A.9
Y54G9A.7 Y62E10A.20 Y70C5C.1 Y71F9B.2 Y77E11A.12 yars-2 ZC334.7 ZK1055.6 ZK1055.7 ZK1320.9 ZK470.1 ZK892.4

Genes annotated directly: located in, IEA (109):
F13E9.13, ndua-1, asb-2, R07E3.4, F25B4.7, mrps-34, mmaa-1, mai-1, ndub-6, C25H3.3, mrpl-49, ndub-3, F45G2.8, Y53F4B.14, kmo-1, ech-1.2, nduf-7, ndua-13, lgg-1, cars-1, pdzd-8, ech-1.1, Y67H2A.7, F39H2.3, mrpl-50,
mrpl-36, immp-1, dap-3, sfxn-1.3, ndub-8, F11C1.1, sdhd-1, hsp-75, nduv-2, mrpl-4, sfxn-1.2, F44E7.9, mrps-2, cisd-1, nuo-5, Y69A2AR.18, jtr-1, ZC262.5, hmg-5, mppa-1, C47E12.2, R05D3.6, F47B8.3, mrpl-40, C25H3.14,
oxy-5, F43H9.4, sfxn-5, mrpl-46, glrx-5, sfxn-2, mrps-17, mrps-18C, acdh-13, ddl-3, T10B10.4, crn-1, dhs-25, sfxn-1.1, moma-1, akap-1, F47B8.4, metl-17, mrpl-47, Y119D3B.14, tkt-1, C01G10.7, C06A5.3, mcat-1, ant-1.3,
sco-1, mrpl-54, pdr-1, ndub-10, slc-25A26, lmd-3, nuo-6, mrps-30, R05D3.12, mppb-1, mrpl-42, aars-1, mrpl-19, mtrf-1L, C16A3.5, mtss-1, ucr-2.3, nth-1, pif-1, mtx-1, dct-1, mrpl-34, mrpl-44, dhs-11, sfxn-1.5,
tfbm-1, nduv-3, ucr-2.2, Y47C4A.1, sfxn-1.4, ndub-7, ZK1010.2, dif-1, mrps-26

Genes annotated directly: is active in, IBA | located in, IEA (75):
- acdh-7 (Medium-chain specific acyl-CoA dehydrogenase, mitochondrial)
- acdh-8 (medium-chain acyl-CoA dehydrogenase)
- B0250.5 (putative 3-hydroxyisobutyrate dehydrogenase, mitochondrial)
- C01G10.10 (putative tRNA N6-adenosine threonylcarbamoyltransferase, mitochondrial)
- C27H6.9 (Mitochondrial genome maintenance exonuclease 1)
- C34E10.12 (CHCH domain-containing protein;CX9C domain-containing protein)
- C35D10.17 (COX assembly mitochondrial protein 2 homolog)
- C39B5.6 (Glutamyl-tRNA(Gln) amidotransferase subunit B, mitochondrial)
- coq-1 (All trans-polyprenyl-diphosphate synthase PDSS1)
- cox-6B (Cytochrome oxidase c subunit VIb)
- dhs-18 (Hydroxysteroid dehydrogenase-like protein 2)
- dhs-6 (Hydroxysteroid dehydrogenase-like protein 2)
- dlst-1 (Dihydrolipoyllysine-residue succinyltransferase component of 2-oxoglutarate dehydrogenase complex, mitochondrial)
- ech-2 (Enoyl-CoA hydratase domain-containing protein 3, mitochondrial)
- etfb-1 (Electron transfer flavoprotein subunit beta)
- F01F1.2 (COX assembly mitochondrial protein)
- F13G3.7 (SLC (SoLute Carrier) homolog)
- F25H9.7 (Succinate dehydrogenase assembly factor 3)
- F32D8.12 (D-lactate dehydrogenase (cytochrome))
- F53G2.12 (Complex 1 LYR protein domain-containing protein;Complex1_LYR_dom domain-containing protein)
- fdx-2 (2Fe-2S ferredoxin-type domain-containing protein)
- gars-1 (Glycine--tRNA ligase)
- gcsh-1 (Glycine cleavage system H protein)
- gcsh-2 (Glycine cleavage system H protein)
- gcst-1 (Aminomethyltransferase)
- gdh-1 (Glutamate dehydrogenase)
- gfm-1 (Elongation factor G, mitochondrial)
- gldc-1 (Glycine cleavage system P protein)
- gpdh-3 (putative glycerol-3-phosphate dehydrogenase, mitochondrial)
- hach-1 (3-hydroxyisobutyryl-CoA hydrolase, mitochondrial)
- idhb-1 (putative isocitrate dehydrogenase)
- idhg-1 (Isocitrate dehydrogenase)
- idhg-2 (Isocitrate dehydrogenase)
- ivd-1 (Isovaleryl-CoA dehydrogenase, mitochondrial)
- K07A1.10 (Large ribosomal subunit protein mL64)
- let-630 (Small ribosomal subunit protein mS39)
- lhgd-1 (L-2-hydroxyglutarate dehydrogenase, mitochondrial)
- lias-1 (Lipoyl synthase, mitochondrial)
- lpl-1 (Octanoyl-)
- mars-2 (Methionine--tRNA ligase, mitochondrial)
- mrpl-24 (Large ribosomal subunit protein uL24m)
- mrpl-35 (Large ribosomal subunit protein bL35m)
- mrpl-37 (Large ribosomal subunit protein mL37)
- mrpl-45 (Large ribosomal subunit protein mL45)
- mrps-10 (Small ribosomal subunit protein uS10m)
- mrps-27 (Ig-like domain-containing protein)
- mrps-33 (Small ribosomal subunit protein mS33)
- mrrf-1 (Ribosome-recycling factor, mitochondrial)
- nadk-2 (NAD kinase 2, mitochondrial)
- ndab-1 (Acyl carrier protein)
- nduf-9 (NADH dehydrogenase)
- nuaf-1 (putative complex I intermediate-associated protein 30, mitochondrial)
- sucg-1 (Succinate--CoA ligase)
- sucl-2 (Succinate--CoA ligase)
- suox-1 (Cytochrome b5 heme-binding domain-containing protein;sulfite oxidase)
- T09B4.8 (Alanine--glyoxylate aminotransferase 2, mitochondrial)
- T18D3.9 (Mitochondrial inner membrane protein Mpv17)
- T23B5.4 (Prokaryotic-type class I peptide chain release factors domain-containing protein)
- trak-1 (HAP1 N-terminal domain-containing protein)
- trmt-10C.1 (RNA (guanine-9-)-methyltransferase domain-containing protein 1)
- trmt-10C.2 (tRNA MethylTransferase)
- tsfm-1 (Elongation factor Ts, mitochondrial)
- ucr-2.1 (Peptidase_M16 domain-containing protein)
- ung-1 (Uracil-DNA glycosylase)
- Y116A8C.27 (ATP synthase mitochondrial F1 complex assembly factor 2;DUF3800 domain-containing protein)
- Y17G9B.5 (Evolutionarily conserved signaling intermediate in Toll pathway, mitochondrial)
- Y22D7AL.10 (10 kDa heat shock protein, mitochondrial)
- Y41D4A.6 (Amidase domain-containing protein;Glutamyl-tRNA(Gln) amidotransferase subunit A, mitochondrial)
- Y43C5B.3 (SLC (SoLute Carrier) homolog)
- Y45F3A.9 (rRNA methyltransferase 1, mitochondrial)
- Y57A10A.29 (Succinate dehydrogenase assembly factor 2, mitochondrial)
- Y62E10A.6 (NADPH:adrenodoxin oxidoreductase, mitochondrial)
- Y66D12A.7 (Glutamyl-tRNA(Gln) amidotransferase subunit C, mitochondrial)
- Y67A10A.7 (Armadillo repeat-containing domain-containing protein)
- Y9C9A.16 (Sulfide:quinone oxidoreductase, mitochondrial)

Genes annotated directly: located in, ISS; IEA (16):
mrps-15, mrpl-51, mrps-31, ymel-1, mrpl-32, mrps-16, mrpl-23, mrps-7, coq-8, mrps-9, ogdh-2, mrps-14, mrpl-11, nsun-4, mrpl-41, mrps-5

Genes annotated directly: is active in, IBA | located in, ISS; IEA (9):
- gsr-1 (Glutathione reductase, mitochondrial)
- hphd-1 (Hydroxyacid-oxoacid transhydrogenase, mitochondrial)
- mecr-1 (Enoyl-)
- Y39A1A.21 (ATP synthase subunit C lysine N-methyltransferase)
- mecr-2 (Enoyl-)
- mrpl-18 (Large ribosomal subunit protein uL18m)
- nuaf-7 (Protein arginine methyltransferase NDUFAF7 homolog, mitochondrial)
- mttu-1 (putative mitochondrial tRNA-specific 2-thiouridylase 1)
- F45G2.9 (rRNA methyltransferase 2, mitochondrial)

Complexes and other annotated entities (1):
- ced-9-ced-4 complex: located in, EXP PMID:10846174

Further genes annotated to more specific terms (209):
acdh-12, acl-3, alh-6, amx-2, angl-1, atfs-1, atp-4, atp-5, atp-6, B0035.18, bckd-1A, bckd-1B, bcs-1, blos-1, C08F8.2, C14B9.10, C14C10.1, C33F10.12, C47G2.3, C53A5.17, chch-3, clpp-1, coa-1, coa-3, coa-7,
coq-2, coq-5, cox-11, cox-15, cox-16, cox-17, cox-18, cox-19, cox-4, cox-5A, cox-5B, cox-6C, cri-3, ctc-2, cyc-2.1, cyc-2.2, CYTB, D2023.6, D2030.2, ddp-1, dhod-1, dpy-11, eral-1, etfm-1, F01G4.6,
F11C1.7, F28D9.4, F32B4.2, F32D8.5, F37C4.6, F38E11.6, F42H10.2, F43E2.11, F45H10.2, F49E10.4, F52C9.3, F54D5.7, F56B3.11, famh-136, fask-1, fdps-1, fis-1, fndc-1, fzo-1, gop-3, haf-1, haf-6, hpo-18, hxk-1, hxk-2,
hxk-3, immp-2, immt-1, immt-2, iscu-1, isp-1, K02F3.2, K05C4.7, K07A3.3, K11H12.8, klp-6, kmo-2, lonp-1, mcu-1, mff-1, mff-2, micu-1, micu-3, miga-1, miro-1, mlcd-1, moc-5, mpc-1, mpc-2, mrpl-1,
mrpl-10, mrpl-12, mrpl-13, mrpl-15, mrpl-16, mrpl-17, mrpl-2, mrpl-20, mrpl-21, mrpl-22, mrpl-28, mrpl-30, mrpl-38, mrpl-48, mrpl-53, mrpl-9, mrps-11, mrps-12, mrps-18.C, mrps-18A, mrps-18B, mrps-21, mrps-22, mrps-28, mrps-35,
mrps-6, mspn-1, mtch-1, mut-7, ND1, ND2, ND3, ND4, ND5, ND6, ndfl-4, ndua-2, ndua-5, ndua-7, ndua-8, ndub-11, ndub-5, nduc-2, nduf-2.2, nduf-5, noa-1, nuo-3, nuo-4, paml-2, pde-2,
pifk-1B, polg-1, prel-1, prel-3, R04F11.5, R07E4.3, R53.4, rom-5, romo-1, rpom-1, scpl-4, sel-1, slc-25A10, slc-25A18.1, slc-25A18.2, slc-25A21, slc-25A37, slc-25A46, slc-30A9, slmp-1, sphk-1, T02H6.11, T05F1.8, T20B12.7, T20D3.14,
T27E9.2, tag-307, timm-17B.1, timm-17B.2, timm-23, tin-10, tin-13, tin-44, tin-9.1, tomm-20, tomm-22, tomm-40, tomm-7, tspo-1, ucp-4, ulp-4, vps-13A, vps-13D, W04C9.2, W09G3.7, Y105E8A.11, Y111B2A.2, Y43B11AR.3, Y53F4B.39, Y56A3A.22,
Y57A10A.13, Y73B6BL.29, Y82E9BR.3, Y94A7B.11, Y95D11A.1, ZK1098.3, ZK616.2, ZK616.3, ZK673.2
